GO term: negative regulation of neuron differentiation
Species: Homo sapiens
Database: Gene Ontology annotations
Description: Any process that stops, prevents, or reduces the frequency, rate or extent of neuron differentiation.
Identifier: GO:0045665
Synonyms: down regulation of neuron differentiation; down-regulation of neuron differentiation; downregulation of neuron differentiation
Parent terms: is a negative regulation of cell differentiation; is a regulation of neuron differentiation
Regulates: negatively regulates neuron differentiation
Child terms with annotated genes: negative regulation of mechanoreceptor differentiation (2); negative regulation of photoreceptor cell differentiation (3); negative regulation of amacrine cell differentiation (1); negative regulation of dopaminergic neuron differentiation (3); negative regulation of forebrain neuron differentiation (2)
Aspect: biological process
Evidence codes: IBA biological aspect of ancestor; IDA direct assay; IEA electronic annotation; IGI genetic interaction; IMP mutant phenotype; ISS sequence or structural similarity

Genes annotated directly (11):
- ASCL1 (achaete-scute family bHLH transcription factor 1): involved in, IDA PMID:12000752; IEA
- BMP7 (bone morphogenetic protein 7): acts upstream of or within, IDA PMID:16325379 | involved in, IEA
- CALR (calreticulin): involved in, IDA PMID:8107809
- CNTN4 (contactin 4): involved in, IMP PMID:14571131
- DISP3 (dispatched RND transporter family member 3): involved in, IDA PMID:25281927
- DTX1 (deltex E3 ubiquitin ligase 1): involved in, IGI with UniProtKB:Q01705 PMID:11564735
- HES1 (hes family bHLH transcription factor 1): involved in, IBA
- HEY1 (hes related family bHLH transcription factor with YRPW motif 1): involved in, IBA
- MED1 (mediator complex subunit 1): involved in, ISS; IEA
- REST (RE1 silencing transcription factor): involved in, IMP PMID:18570921; IDA PMID:21258371; IBA; IEA
- SIX3 (SIX homeobox 3): involved in, ISS; IEA

Genes annotated directly: involved in, ISS (7):
DLL1, HES5, RMP64, SOX2, EIF2AK4, TUNAR, SOX3

Genes annotated directly: involved in, IEA (11):
SHOC2, RAP1GAP, CDK5RAP2, MAG, SLC6A4, PTBP1, DIXDC1, NOTCH1, FOXO3, DMD, GDF11

Further genes annotated to more specific terms (8):
B2M, DLX1, DLX2, GSK3B, POU4F2, SHH, SOX9, WNT3A
